Organism: Homo sapiens
Source: GeneSigDB
Tissue: Thyroid
Study organism: Human
Platform: Custom cDNA Array
Source paper: PMID 15475448, Table31

Genes (110):
RPA1, AANAT, WNT7B, UBE3A, PSMA5, NOTCH2, PLP1, NTRK2, PDCD2, EIF4A1, TALDO1, SYT11, SLC12A4, ANXA5, ITPK1, DNAJA4, GNAL, OSR1, POLG, SSPN, ADD1, HOXC6, COPS3, DGKA, FGFR1,
SSX1, SNW1, RPL7A, CNN3, CPNE7, CDK2AP1, JUNB, GLO1, PEPD, GJA8, BGLAP, PLPP2, CIRBP, LAD1, RPL35A, ATP2B2, GNAZ, VAPA, SIAH1, SPARC, FURIN, PTPRE, TNFRSF25, CENPC, PC,
ASCL1, TNF, NR0B2, TRIM28, AIP, ABCC8, PSMD1, GRB2, E4F1, KCNF1, DPP6, UGP2, CGGBP1, RPL19, DAB2IP, DPP3, SDC4, PDCD6IP, YWHAE, MAP4, TAFAZZIN, DGUOK, TYRO3, UBAP2, NDUFS4,
PPP1R8, ID4, CDK5R1, SRRM1, THTPA, OGA, RFC1, GNG12, DSP, ARCN1, DDOST, SELENBP1, NME2, ERCC2, GCC1, KRT19, MAT2B, KPNA4, QKI, APLP1, FCER2, VSNL1, CCND1, ABCF2, SCARB1,
MSN, CSF1, NTRK3, PEG10, ARHGEF12, FAT2, CSE1L, RPS25, HLA-DQA1, EPHB1

Signature: Thryoid_Chevillard04_139genes
Table 3. List of genes whose expression permits to distinguish follicular variants of papillary carcinomas (FVPC) from papillary carcinomas (PC)
